GO term: negative regulation of signal transduction by p53 class mediator
Species: Danio rerio
Database: Gene Ontology annotations
Description: Any process that stops, prevents or reduces the frequency, rate or extent of signal transduction by p53 class mediator.
Identifier: GO:1901797
Synonyms: down regulation of signal transduction by p53 class mediator; down-regulation of signal transduction by p53 class mediator; downregulation of signal transduction by p53 class mediator
Parent terms: is a regulation of signal transduction by p53 class mediator; is a negative regulation of intracellular signal transduction
Regulates: negatively regulates signal transduction by p53 class mediator
Child terms with annotated genes: negative regulation of DNA damage response, signal transduction by p53 class mediator (1); negative regulation of intrinsic apoptotic signaling pathway by p53 class mediator (6)
Aspect: biological process
Evidence codes: ISS sequence or structural similarity

Genes annotated directly (1):
- hapstr1b (HUWE1 associated protein modifying stress responses b): involved in, ISS

Further genes annotated to more specific terms (7):
bcl6aa, bcor, mdm2, rnf2, vax1, vax2, yju2
